Organism: Mus musculus
Source: singleCellBase
Tissue: Spinal cord

Markers, PMID 29398364 (20):
- Zfhx3 (zinc finger homeobox 3)
- Cbln1os (cerebellin 1 precursor protein opposite strand)
- D930028M14Rik (RIKEN cDNA D930028M14 gene)
- Rnd3 (Rho family GTPase 3)
- Hoxc10 (homeobox C10)
- Npnt (nephronectin)
- Igf1 (insulin-like growth factor 1)
- Sparcl1 (SPARC-like 1)
- Igfbp5 (insulin-like growth factor binding protein 5)
- Hoxd11 (homeobox D11)
- BC039192
- Pou2f2 (POU domain, class 2, transcription factor 2)
- Ctxn2 (cortexin 2)
- B230209E15Rik (RIKEN cDNA B230209E15 gene)
- Hoxd10 (homeobox D10)
- Pdzrn4 (PDZ domain containing RING finger 4)
- Gm16551 (predicted gene 16551)
- Meis2 (Meis homeobox 2)
- Mpped2 (metallophosphoesterase domain containing 2)
- Nkx6-2 (NK6 homeobox 2)

Markers, PMID 29398364 (20):
Asxl3, Bhlhe22, C1ql3, Cplx1, Gfra2, Hhip, Hoxc10, Hoxd10, Hoxd11, Lin7a, Meis2, Myo16, Nefl, Npas1, Nxph4, Prdm8, Tac1, Thy1, Tox, Vamp1

Markers, PMID 29398364 (20):
- Tmem65 (transmembrane protein 65)
- Ecel1 (endothelin converting enzyme-like 1)
- Nwd2 (NACHT and WD repeat domain containing 2)
- Crabp1 (cellular retinoic acid binding protein I)
- Nppc (natriuretic peptide type C)
- Esrrg (estrogen-related receptor gamma)
- Gm17750 (predicted gene, 17750)
- Dlk1 (delta like non-canonical Notch ligand 1)
- Adcyap1 (adenylate cyclase activating polypeptide 1)
- Sp8 (trans-acting transcription factor 8)
- Cacng3 (calcium channel, voltage-dependent, gamma subunit 3)
- Dach2 (dachshund family transcription factor 2)
- AK138361
- C630043F03Rik (RIKEN cDNA C630043F03 gene)
- Junb (jun B proto-oncogene, AP-1 transcription factor subunit)
- Kctd8 (potassium channel tetramerisation domain containing 8)
- Gbx2 (gastrulation brain homeobox 2)
- 6430710C18Rik (RIKEN cDNA 6430710C18 gene)
- Npy (neuropeptide Y)
- Col25a1 (collagen, type XXV, alpha 1)

Markers, PMID 29398364 (20):
AK142161 Satb1 Ier2 Col8a1 Kctd16 AK082503 Tcf4 Ebf3 Kctd12 Nfix Neurod2 Ebf1 AK083547 Nfib Mira Chd7 Shisa8 Nxph3 Ass1 Neurog2

Markers, PMID 29398364 (20):
- AK083547
- AK138361
- Ass1 (argininosuccinate synthetase 1)
- Cadm1 (cell adhesion molecule 1)
- Chodl (chondrolectin)
- E130114P18Rik (RIKEN cDNA E130114P18 gene)
- Enc1 (ectodermal-neural cortex 1)
- Gbx2 (gastrulation brain homeobox 2)
- Gm17750 (predicted gene, 17750)
- Mfng (MFNG O-fucosylpeptide 3-beta-N-acetylglucosaminyltransferase)
- Neurod1 (neurogenic differentiation 1)
- Neurod2 (neurogenic differentiation 2)
- Nfib (nuclear factor I/B)
- Rgs3 (regulator of G-protein signaling 3)
- Snca (synuclein, alpha)
- Sox11 (SRY (sex determining region Y)-box 11)
- Sp8 (trans-acting transcription factor 8)
- Sstr1 (somatostatin receptor 1)
- Tcf4 (transcription factor 4)
- Zeb2 (zinc finger E-box binding homeobox 2)

Markers, PMID 29398364 (20):
- Hoxa5 (homeobox A5)
- Nkx6-2 (NK6 homeobox 2)
- Tac2 (tachykinin 2)
- Hoxc5 (homeobox C5)
- Hotairm1 (Hoxa transcript antisense RNA, myeloid-specific 1)
- Hoxb8 (homeobox B8)
- Shox2 (SHOX homeobox 2)
- Lrba (LPS-responsive beige-like anchor)
- Hoxa3 (homeobox A3)
- Lhx1 (LIM homeobox protein 1)
- Lhx1os (LIM homeobox 1, opposite strand)
- Hoxc4 (homeobox C4)
- Hoxb6 (homeobox B6)
- Pdyn (prodynorphin)
- Camk2n1 (calcium/calmodulin-dependent protein kinase II inhibitor 1)
- Hoxa4 (homeobox A4)
- Hoxa1 (homeobox A1)
- Hoxb5 (homeobox B5)
- Pou3f1 (POU domain, class 3, transcription factor 1)
- Mab21l2 (mab-21-like 2)

Markers, PMID 29398364 (20):
Arl2, Atp5mc3, Atp5pd, Atp5po, Calm2, Cox5a, Fkbp3, Grpel1, Mdh1, Myl12b, Ndufa11, Ndufb6, Ndufs3, Ppa1, Ppia, Psmb2, Psmb6, Rps4l, Ubb, Vps28

Markers, PMID 29398364 (20):
- Hoxc5 (homeobox C5)
- Nefh (neurofilament, heavy polypeptide)
- Nkx6-2 (NK6 homeobox 2)
- Asb4 (ankyrin repeat and SOCS box-containing 4)
- Vsnl1 (visinin-like 1)
- Hoxc4 (homeobox C4)
- Epb41l3 (erythrocyte membrane protein band 4.1 like 3)
- Sncg (synuclein, gamma)
- Sema3a (sema domain, immunoglobulin domain (Ig), short basic domain, secreted, (semaphorin) 3A)
- Hoxc8 (homeobox C8)
- Mgat3 (mannoside acetylglucosaminyltransferase 3)
- Fbxo2 (F-box protein 2)
- Npnt (nephronectin)
- Nwd2 (NACHT and WD repeat domain containing 2)
- Hotairm1 (Hoxa transcript antisense RNA, myeloid-specific 1)
- Hoxc6 (homeobox C6)
- Babam1 (BRISC and BRCA1 A complex member 1)
- Nrp2 (neuropilin 2)
- Lynx1 (Ly6/neurotoxin 1)
- Tuba4a (tubulin, alpha 4A)

Markers, PMID 29398364 (20):
Actb, Cck, Dbi, Dpf1, Drgx, Ebf1, Egfl8, Fabp7, Gm10778, Hsf2, Insig1, Iqsec1, Kdelr2, Khsrp, Olig1, Olig2, Pdgfra, Scrg1, Slc29a4, Spock1

Markers, PMID 29398364 (20):
Hoxa10, Mcub, C1ql2, Lhx1os, Lrp11, Rprml, BC030500, Nnat, Igsf21, Hoxd10, AK029540, AK136276, Bcl11b, Npas3, Hoxd11, Nxph4, Shox2, Npas1, Npy, Cpne4

Markers, PMID 29398364 (20):
9230105E05Rik, Atp6v0c, Ccdc186, Cd81, Cst3, Dad1, Grp, Hsp90b1, Igfbpl1, Lrpap1, Ncam2, Pfkp, Resp18, Scg5, Sec11a, Slc25a14, Tmed9, Tmem14c, Tmem59, Tmem59l

Markers, PMID 29398364 (5):
- Shox2 (SHOX homeobox 2)
- Vsx2 (visual system homeobox 2)
- Sox14 (SRY (sex determining region Y)-box 14)
- or Lhx4
- Lhx3 (LIM homeobox protein 3)

Markers, PMID 30846445 (39):
- Drgx (dorsal root ganglia homeobox)
- Gbx1 (gastrulation brain homeobox 1)
- Vsx2 (visual system homeobox 2)
- Lmx1b (LIM homeobox transcription factor 1 beta)
- Evx1 (even-skipped homeobox 1)
- Dmrt3 (doublesex and mab-3 related transcription factor 3)
- Pou4f1 (POU domain, class 4, transcription factor 1)
- Ascl1 (achaete-scute family bHLH transcription factor 1)
- Lbx1 (ladybird homeobox 1)
- Ptf1a (pancreas specific transcription factor, 1a)
- Pax7 (paired box 7)
- Lhx9 (LIM homeobox protein 9)
- Otp (orthopedia homeobox)
- Tlx3 (T cell leukemia, homeobox 3)
- Vsx1 (visual system homeobox 1)
- lsl1
- Barhl1 (BarH like homeobox 1)
- En1 (engrailed 1)
- Atoh1 (atonal bHLH transcription factor 1)
- Sox14 (SRY (sex determining region Y)-box 14)
- Wt1 (WT1 transcription factor)
- Lhx3 (LIM homeobox protein 3)
- Foxd3 (forkhead box D3)
- Pax8 (paired box 8)
- Gsx1 (GS homeobox 1)
- Sox21 (SRY (sex determining region Y)-box 21)
- Pax3 (paired box 3)
- Tubb3 (tubulin, beta 3 class III)
- Gsx2 (GS homeobox 2)
- Evx2 (even-skipped homeobox 2)
- Foxn4 (forkhead box N4)
- Lhx1 (LIM homeobox protein 1)
- Lhx5 (LIM homeobox protein 5)
- Pitx2 (paired-like homeodomain transcription factor 2)
- Elavl3 (ELAV like RNA binding protein 3)
- Lhx2 (LIM homeobox protein 2)
- Pax2 (paired box 2)
- Barhl2 (BarH like homeobox 2)
- BhIhe22

Markers, PMID 30846445 (2):
- Fabp7 (fatty acid binding protein 7, brain)
- Sox9 (SRY (sex determining region Y)-box 9)

Markers, PMID 30846445 (30):
- Dbx1 (developing brain homeobox 1)
- Prdm12 (PR domain containing 12)
- Nkx2-9 (NK2 homeobox 9)
- Nkx2-2 (NK2 homeobox 2)
- Ascl1 (achaete-scute family bHLH transcription factor 1)
- Ferd3l (Fer3 like bHLH transcription factor)
- Nkx6-2 (NK6 homeobox 2)
- Foxn4 (forkhead box N4)
- Gsx2 (GS homeobox 2)
- Wnt1 (WNT family member 1)
- Dbx2 (developing brain homeobox 2)
- Nkx6-1 (NK6 homeobox 1)
- Msx1 (msh homeobox 1)
- Gsx1 (GS homeobox 1)
- Irx5 (Iroquois homeobox 5)
- Foxa2 (forkhead box A2)
- Irx3 (Iroquois related homeobox 3)
- Olig2 (oligodendrocyte transcription factor 2)
- Gbx2 (gastrulation brain homeobox 2)
- Pax7 (paired box 7)
- Msx2 (msh homeobox 2)
- Lmx1a (LIM homeobox transcription factor 1 alpha)
- Pax3 (paired box 3)
- Arx (aristaless related homeobox)
- Sp8 (trans-acting transcription factor 8)
- Pax6 (paired box 6)
- Olig3 (oligodendrocyte transcription factor 3)
- Shh (sonic hedgehog signaling molecule)
- Sox2 (SRY (sex determining region Y)-box 2)
- Lmx1b (LIM homeobox transcription factor 1 beta)

Markers, PMID 30846445 (2):
- Elavl3 (ELAV like RNA binding protein 3)
- Tubb3 (tubulin, beta 3 class III)

Markers, PMID 32241803 (1):
Rbfox3

Cell type: Neural cells, Spinal cord
Subtypes: V2a neurons cluster 1; V2a neurons cluster 2; V2a neurons cluster 3; V2a neurons cluster 4; V2a neurons cluster 5; V2a neurons cluster 6; V2a neurons cluster 7; V2a neurons cluster 8; V2a neurons cluster 9; V2a neurons cluster 10; V2a neurons cluster 11; V2a interneurons; Neurons; Late neural progen
Papers: Graded Arrays of Spinal and Supraspinal V2a Interneuron Subtypes Underlie Forelimb and Hindlimb Motor Control | Single cell transcriptomics reveals spatial and temporal dynamics of gene expression in the developing Mouse spinal cord | Positive autofeedback regulation of Ptf1a transcription generates the levels of PTF1A required to generate itch circuit neurons
